# MPT_ABNORMAL_TUMOR_VASCULAR_MORPHOLOGY

Organism: Mus musculus
Source: MSigDB 2026.2.Mm, tumour phenotype ontology

any structural anomaly of the network of tubes that carries blood within and/or around tumors

Members (29):
- Anxa1 (annexin A1)
- Arhgap18 (Rho GTPase activating protein 18)
- Cd82 (CD82 antigen)
- S1pr2 (sphingosine-1-phosphate receptor 2)
- Rhoj (ras homolog family member J)
- Il12rb2 (interleukin 12 receptor, beta 2)
- Arhgef4 (Rho guanine nucleotide exchange factor 4)
- Adgrl4 (adhesion G protein-coupled receptor L4)
- Dock4 (dedicator of cytokinesis 4)
- Il1a (interleukin 1 alpha)
- Ccm2l (cerebral cavernous malformation 2-like)
- Jcad (junctional cadherin 5 associated)
- Esm1 (endothelial cell-specific molecule 1)
- H2ax (H2A.X variant histone)
- Mmrn2 (multimerin 2)
- Ifngr1 (interferon gamma receptor 1)
- Itgb3 (integrin beta 3)
- Stard13 (StAR related lipid transfer domain containing 13)
- Adamts12 (ADAM metallopeptidase with thrombospondin type 1 motif 12)
- Idh2 (isocitrate dehydrogenase 2 (NADP+), mitochondrial)
- Cav2 (caveolin 2)
- Fkbpl (FK506 binding protein-like)
- Gpr4 (G protein-coupled receptor 4)
- Aggf1 (angiogenic factor with G patch and FHA domains 1)
- Il1b (interleukin 1 beta)
- Peak1 (pseudopodium-enriched atypical kinase 1)
- Rras (RAS oncogene related)
- Pld1 (phospholipase D1)
- Myct1 (myc target 1)

Exact source: MP:0021056
